Organism: Homo sapiens
Source: Harmonizome dataset HMDB Metabolites of Enzymes
Set type: metabolite
Association: protein-metabolite associations by manual literature curation
Measurement: association by literature curation

Genes (34):
- APOA1 (apolipoprotein A1)
- APOA4 (apolipoprotein A4)
- APOA5 (apolipoprotein A5)
- APOB (apolipoprotein B)
- APOC3 (apolipoprotein C3)
- APOE (apolipoprotein E)
- CD36 (CD36 molecule (CD36 blood group))
- CEL (carboxyl ester lipase)
- CES1 (carboxylesterase 1)
- CETP (cholesteryl ester transfer protein)
- CPT1A (carnitine palmitoyltransferase 1A)
- CPT1B (carnitine palmitoyltransferase 1B)
- CPT2 (carnitine palmitoyltransferase 2)
- DGAT1 (diacylglycerol O-acyltransferase 1)
- DGAT2 (diacylglycerol O-acyltransferase 2)
- LIPA (lipase A, lysosomal acid type)
- LIPC (lipase C, hepatic type)
- LIPE (lipase E, hormone sensitive type)
- LIPF (lipase F, gastric type)
- LIPG (lipase G, endothelial type)
- LPL (lipoprotein lipase)
- MGLL (monoglyceride lipase)
- MOGAT1 (monoacylglycerol O-acyltransferase 1)
- MOGAT2 (monoacylglycerol O-acyltransferase 2)
- MOGAT3 (monoacylglycerol O-acyltransferase 3)
- MTTP (microsomal triglyceride transfer protein)
- P4HB (prolyl 4-hydroxylase subunit beta)
- PLB1 (phospholipase B1)
- PNLIP (pancreatic lipase)
- PNLIPRP1 (pancreatic lipase related protein 1)
- PNLIPRP2 (pancreatic lipase related protein 2 (gene/pseudogene))
- PNPLA3 (patatin like domain 3, 1-acylglycerol-3-phosphate O-acyltransferase)
- PNPLA4 (patatin like domain 4, phospholipase and triacylglycerol lipase)
- SLC27A1 (solute carrier family 27 member 1)

Set: TG(24:1(15Z)/22:2(13Z,16Z)/22:5(4Z,7Z,10Z,13Z,16Z))
Link: http://www.hmdb.ca/metabolites/HMDB52245
